# spermatogenic failure 20

Organism: Rattus norvegicus
Source: Alliance of Genome Resources disease annotations
Evidence codes: IEA electronic annotation

A spermatogenic failure that is characterized by autosomal recessive inheritance of sperm flagellar morphological abnormalities that has material basis in mutation in the CFAP44 gene on chromosome 3q13.

Associated genes (1):
- Cfap44 (cilia and flagella associated protein 44): implicated via orthology, IEA based on CFAP44 (Hsa), Cfap44 (Mmu)

Identifier: DOID:0070166
Synonyms: SPGF20
Parent terms: is a autosomal recessive disease; is a spermatogenic failure
